Neural cells, Neural crest
Mus musculus, singleCellBase

Subtypes: Jugular neurons; Neurons; Peripheral sensory neurons; Sympathetic neurons; Neural crest cells
Papers: An Atlas of Vagal Sensory Neurons and Their Molecular Specialization | Spatiotemporal structure of cell fate decisions in murine neural crest | Activation of Hedgehog Signaling Promotes Development of Mouse and Human Enteric Neural Crest Cells, Based on Single-Cell Transcriptome Analyses
Tissue: Neural crest

Markers, PMID 31116992 (1):
Prdm12

Markers, PMID 31116992 (1):
Prdm12

Markers, PMID 31116992 (1):
Prdm12

Markers, PMID 31116992 (1):
- Prdm12 (PR domain containing 12)

Markers, PMID 31116992 (1):
Prdm12

Markers, PMID 31116992 (1):
- Prdm12 (PR domain containing 12)

Markers, PMID 31116992 (1):
- Prdm12 (PR domain containing 12)

Markers, PMID 31116992 (3):
Uchl1, Tubb3, Snap25

Markers, PMID 31116992 (1):
Slc17a6

Markers, PMID 31116992 (3):
Ecel1, Hand2, Tbx20

Markers, PMID 31171666 (4):
- Ets1 (Ets proto-oncogene 1, transcription factor)
- Sox10 (SRY (sex determining region Y)-box 10)
- Sox9 (SRY (sex determining region Y)-box 9)
- Foxd3 (forkhead box D3)

Markers, PMID 31442438 (6):
Acta2 Actg2 Hand1 Snai2 Sox10 Tagn
